Organism: Mus musculus
Source: Enrichr library Allen Brain Atlas
Set type: genes expressed above or below the brain average in a brain structure
Resource: http://www.brain-map.org/

Up-regulated or higher (301):
Slc18a3, Myb, F11, Hoxc6, Lmo2, Depdc7, Tat, Tubb4a, Setbp1, Slc5a6, Arpc1b, Klf1, Rgsl1, Xkr9, Gbp6, Dynlt2b, Slc4a8, Itpr3, Acrbp, Wnt1, St8sia4, Paqr3, Dennd2c, Rin2, Tmc4,
H3c8, Pinx1, Myo1a, Nrf1, Tbx21, Hmgcll1, Szt2, Slc27a2, Mpz, Siglece, Pigz, Il12rb1, Tmem43, Unc93a, Glt1d1, Gja3, Sycp3, Gfus, Atic, Clcnka, Lsp1, Cidec, Hmx1, Vsx2, Etv3,
Ccdc68, Hoxb5, Il17f, C9ORF173, Taar9, Olig3, Rab7b, Hs1bp3, Myo1g, Plk3, Nt5dc1, Stat2, Tlr5, Amn, Chrna10, Adamdec1, Fam170b, Pik3cg, OR11A1, Nmu, Foxi1, Tm2d1, Kcnip1, Krt73, Zfp24,
Vars2, Eras, Pank2, ZNF559-ZNF177, Ldlrap1, Tigd4, Cdkl4, Fktn, Il21, C8ORF59, Gmfb, Atp2c2, Dock8, Aaas, C11ORF73, Spata9, Mospd3, Hars1, Cth, Eif5, TAS2R1, Tsc22d4, Mettl15, Zmpste24, Mthfd2,
Pus7, Gpr157, Atp9b, Pygo2, Gpx5, C7ORF31, Hoxc4, Zfp511, Wdr81, Bhmt2, Cln8, Lipt2, Pex14, Casp8ap2, Lvrn, Pdik1l, Dcaf15, LOC101928991, Tas1r3, Ghrh, Galnt12, Kcna7, C17ORF62, Nr1h3, Ptprt,
Ankrd61, Slc22a15, Hlx, Ptpn18, Nfe2l2, Plcd4, Gabra2, Adcy10, Ostc, Itgax, Rnf168, Calcb, Vrtn, Wnt2b, Zbtb7c, Armcx5, ZNF420, MS4A6A, Aqp9, Prss41, Pnck, Pdilt, ZNF502, Slc6a16, Caskin2,
Nr1d1, Ankrd33, Nod2, Cd46, Asb6, Irf9, Phkg1, Nfam1, Wee2, Rarres1, Gne, Fgf20, Ing5, Nod1, Cnr2, Dcun1d4, Adgrf1, Slc12a8, P2rx3, Srpk3, Ankrd60, Pigt, Ttc34, Msh2, Uros,
Crlf2, Lsm1, Spag11b, Mlxipl, Lmln, Lrrc34, Dok4, Klrg2, Wnt10b, Mos, Cdkn2d, Rab32, Kcnj14, Pax7, Lipe, Rnf213, Asb11, Aspg, Cyp26b1, Reep4, Asb2, Gpr108, Tyms, Sh3tc1, Prss42,
Tiprl, Olfm4, Chrnb1, Tprkb, C21ORF91, Ghsr, Eif4enif1, Slc11a2, Bbs7, Il15ra, Rhof, Arid3a, Dtd1, Aanat, Ano4, Kbtbd3, Bcl7b, Myh13, Snx8, Gpr22, Zfp654, Pkd1l3, Ing1, Mtor, Capn1,
Mrpl10, Spint4, Kcna10, Scarb1, MAGEA11, Pdlim2, SERPINA3, Adamts3, Elovl2, Mettl14, Mat1a, Nkiras2, Pcdhb2, E4f1, Efcab7, CMTM2, Samd3, Pam16, Entpd1, Klhl24, Hs3st1, Xpnpep2, C16ORF58, Rtn2, Brdt,
Tmprss5, Cdca4, Fam169a, Folr2, Myc, Angptl2, Cd22, Slc24a1, Usp51, Kdm5d, Tnni3, Mc4r, Gemin5, Srprb, Pigx, Hoxb6, Pikfyve, Klk12, Mrap2, Sh2d4a, Sema4a, Wnt4, Pknox1, Palb2, Prrx2,
ZNF519, Taf13, Mrpl19, Bace2, Fance, Atp1b4, Stat1, Bpifa3, Urb2, Hoxa2, Sdr16c5, Dipk1a, Wfikkn1, Angptl6, Lcn10, Plcd1, Gsc, Ly75, Lmx1a, Rsad2, Tbx15, Lig1, Panx3, Sit1, Lrriq4,
A4galt

Down-regulated or lower (300):
1700024G13Rik Acad10 Acad8 Acyp1 Adipoq Adnp2 Agbl3 Agxt Ahsa1 Alas1 Aldh3a2 Aldh6a1 Alg3 Amt Ankrd23 Ano1 Api5 Apip Araf Arfgap3 Arhgef5 Arid4a Arl13a Armc1 As3mt
Atad1 Atf7ip Atg13 Atp6v0d1 Bbs9 Bcl7a C11ORF30 C17ORF98 C19ORF45 C7ORF25 Casq2 Cbx7 Ccdc125 Ccdc28a Ccnj Cd300e Cd53 Cdc23 Cdc42ep2 Cdca3 Cdk17 Cdon Cfb Chac2 Chd3
Chrac1 Cilk1 Cldn19 Clp1 Cnot10 Cnot6l Coch Commd3 Commd7 Coq8a Cpxm2 Csf1r Ctsc Ctsf Ctsh Cybb Dcaf12 Dcaf13 Dctpp1 Ddb2 Deaf1 Derl2 Dgka Dhrs7b Dhx8
Dnai1 Dnajc4 Ebi3 Ebp Ect2 Edn2 Eef1g Efcab5 Efnb1 Egfl7 Ehhadh Eif2ak1 Elmo2 Enox1 Epcam Eps8l2 Esam Exosc10 Ext2 FAHD2B Fam20b Farp2 Fblim1 Fcgr2b Fermt2
Fkbp1a Flad1 Flcn Fmo1 Fndc8 Fuca1 Gabra1 Gamt Gapvd1 Gast Gdpd4 Galt Gnl2 Gpx8 Grap Hacl2 Hephl1 Hpdl Ift38 Ilk Inha Inpp1 Jph2 Katnal1 Kcng2
Kdm3a Kdm5b KIAA1324 Klf15 Klhdc4 Kmt5b Lancl3 Lect2 Lnx2 LOC101928761 Lpl Lrrc3b Lyzl4 Macroh2a1 Mast3 Matn4 Mau2 Mcfd2 Mcrip1 Mdfi Megf6 Mesp1 Mettl25b Mettl8 Mfng
Mis12 Mlycd Mpped2 Mrpl2 Mrps16 Mrps27 Mtif2 Mtmr10 Mycbpap Myl6b Nadsyn1 Nagpa Ncln Ncoa3 Ndel1 Nectin2 Nhlh2 Nipal2 Nme7 Nox4 Npepps Tec Nt5c2 Nucks1 Nudc
Nupr1 Or10w1 Or4d6 Or52b2 OR5J2 Otud4 Pank1 Pcdha7 Pcdhgc3 Pdcd1 Pdx1 Pdzd4 Pex7 Pigyl Pkm Plagl1 Plcl2 Plpp5 Pmm2 Polr3f Pomgnt1 Pon2 Ppat Ppp1r11 Ppp1r42
Pprc1 Prkrip1 Prss33 Psmg3 Ptges2 Ptk2 Ptpdc1 Ptprn2 Rad9b Rarg Rbbp7 Rcn3 Rhbdl1 Rin1 Rln1 Rmi1 Rnase1 Rnf141 Rpgr Rpl11 Rpl22 Rsbn1 Rtl6 Sack1c Samd5
Sdhc Selenom Selenow Senp2 Setx Sh3kbp1 Sidt2 Slc16a13 Slc26a11 Slc38a10 Slc39a1 Snrnp70 Sox18 Spam1 Spata2 Spats2 Spcs1 Spef1 Srpx2 St14 St18 St3gal4 Stat6 Stk16 Sulf2
Sult1c2 Sybu Syde2 Sys1 Tbc1d13 Tbc1d20 Tceanc Tcp11l2 Tdp1 Tdrd5 Tecpr1 Tef Tmbim6 Tmem119 Tmem129 Tmem164 Tmem245 Tram1 Trappc9 Trim55 Trim6 Trpa1 Trpt1 Tspyl1 Ttc23l
Ttc8 Txndc2 Tyrobp Ube2h Ubp1 Ugt2a2 Uhrf1 Unc79 Upk3a Usp4 Utp23 Vti1b Wdr83 Zbtb8a Zbtb8b Zc3h10 Zcchc9 Zfp280d Zfp551 Zfp608 Zfp647 ZNF397 ZNF644 ZNF7 ZNF717

Set: intermediate stratum of r9Lim
